Mycobacterium Kansasii
Homo sapiens, Enrichr library Rare Diseases AutoRIF ARCHS4 Predictions

Set type: genes associated with a disease
Resource: https://amp.pharm.mssm.edu/geneshot/

Genes (200):
WIPF1, RELT, CD163, STX11, RNF149, NOD2, MYD88, APOBR, ADAM8, CTSS, TICAM1, ARHGAP27, TMEM127, MAN2B1, MOB3C, TNFSF13, TOM1, GPSM3, CCR5, HLA-B, TNFRSF14, AOAH, SMAP2, TGFB1, SPI1,
STXBP2, C5AR1, IRF5, LCP2, ICAM1, MYO1F, LITAF, NCF4, PTAFR, GBP2, GMIP, NCKAP1L, CXCL16, SLC43A2, RELB, SQOR, FCGR3A, PTPRE, CCRL2, CLEC7A, ADA2, HLA-E, AP5B1, CHST11, SIGLEC9,
HK3, NPL, LILRB4, SIRPB2, SIRPA, CEBPB, LYN, UNC93B1, CASP5, CHST15, PTPN6, GPR84, FERMT3, IFNGR2, LCP1, AIF1, DOK3, FCGR2C, SIGLEC14, SIGLEC1, FGR, EMILIN2, ADGRE2, TYMP, GRN,
LSP1, C3AR1, CTSZ, PPM1M, HCK, ITGAM, TLR8, FCGRT, PIK3R5, C1QC, TNFRSF1B, DHX58, SLC15A3, TLR4, RNF19B, NCF1, CD68, KCNQ1, GNAI2, HCLS1, LAPTM5, EVI2B, SIRPB1, PRKCD, VASP,
CREG1, TAP1, TNFAIP2, TNIP1, PLEKHO1, PSAP, VAV1, HLA-A, TBXAS1, MS4A7, PLAUR, MPEG1, RPS6KA1, ELL, CD300LB, LGALS9, EHD1, PLCB2, CYBB, CSF1R, MGAT1, FCER1G, ARHGAP30, NCF2, NCF1C,
MX2, THEMIS2, NLRC4, ADORA2A, NINJ1, PILRA, STAT6, SBNO2, LILRB2, SIGLEC5, WAS, SLC7A7, IGSF6, IFI30, ARRB2, CD14, RIN3, CTSB, FPR2, EHBP1L1, CD53, RHOG, RASSF5, TCIRG1, OSCAR,
LRRC25, MYO9B, LILRA6, ALOX5, LILRB1, NFAM1, SECTM1, ACSL1, ITGAX, IL6R, NCF1B, CYTH4, ADGRE5, FMNL1, PLBD1, CCR1, NADK, CSF2RB, OGFR, NAMPT, FTL, VSIR, CYBA, IL17RA, ELF4,
ARAP1, ZC3H12A, CASP4, AQP9, SLC11A1, GLIPR2, CAPG, IL10RA, AMPD3, LILRB3, BCL3, STK40, TYROBP, CD4, PPP1R18, TLR2, PIK3AP1, DOCK2, FPR1, CLEC4E, EFHD2, NFKB2, PLEKHO2, TRIM25, SH3BP1
